LINC02596
Homo sapiens, Enrichr library lncHUB lncRNA Co-Expression

Set type: genes whose expression correlates most with the named gene across public RNA-seq samples
Resource: https://amp.pharm.mssm.edu/lnchub/

Genes (100):
HIBCH, MSRA, RBKS, RAP1GAP, PEBP1, SPATA24, MMAB, HMGCL, TMEM174, SLC13A3, SIRT4, ECI1, GPX3, ABHD14A-ACY1, GATD3B, SLC34A3, CIMIP2B, TCN2, SLC5A12, BHMT, MCRIP2, MVK, ACSM2A, BLOC1S1, SHMT1,
SLC22A6, LAMTOR5, ACSM2B, HINT2, SLC22A12, GALM, AGMAT, FMO1, CRYL1, TINAG, CTXN3, MIOX, SLC22A8, PEPD, PRODH2, PTH1R, GLYAT, TMEM37, SLC36A2, TRAPPC2L, GLRX, CEMP1, DHRS4, PDZK1, SLC17A1,
KL, ARHGAP24, DHRS4L2, RNF212B, ECHS1, OGDHL, BDH2, ACOT11, SLC5A10, RBP5, PHPT1, SLC34A1, USP2, CMBL, UROD, AGXT2, PBLD, NOX4, FAM151A, SLC22A11, SAT2, HOGA1, FXYD2, NAT8, MAP3K15,
QPRT, FAHD1, WDR72, ACY1, UGT2B7, NQO2, SMIM24, AIFM1, BKGD, BBOX1, COX14, GATD3, SLC22A13, NDUFA2, SDSL, GATM, MRPL54, FXYD6-FXYD2, BHMT2, SLC47A1, ALDH4A1, FDX1, SUCLG1, TSPAN33, SLC7A9
